Epidermophyton floccosum: curated Gene Ontology annotations
Source: UniProt-GOA
Evidence codes: ISS sequence or structural similarity

mitochondrial inner membrane (cellular component, GO:0005743)
- cob (Cytochrome b): located in, ISS
